GO term: regulation of protein binding
Species: Rattus norvegicus
Database: Gene Ontology annotations
Description: Any process that modulates the frequency, rate or extent of protein binding.
Identifier: GO:0043393
Parent terms: is a regulation of binding
Child terms with annotated genes: negative regulation of protein binding (3); positive regulation of protein binding (3); regulation of receptor binding (2)
Aspect: biological process
Evidence codes: IDA direct assay

Genes annotated directly (1):
- Pcbd1 (pterin-4 alpha-carbinolamine dehydratase 1): acts upstream of or within, IDA PMID:1763325

Further genes annotated to more specific terms (7):
- Lox (lysyl oxidase)
- Ptprf (protein tyrosine phosphatase, receptor type, F)
- Rapgef2 (Rap guanine nucleotide exchange factor 2)
- Gtf2f1 (general transcription factor IIF subunit 1)
- Ngf (nerve growth factor)
- Gsk3b (glycogen synthase kinase 3 beta)
- Bax (BCL2 associated X, apoptosis regulator)
